microRNA set: Prkaca
Species: Mus musculus
Database: miEAA, miRTarBase mature

microRNAs (1):
- mmu-miR-362-5p
